Relations of Homo sapiens KISS1 in curated interaction databases, through Pathway Commons

KISS1 interacts with APP (BioGRID) [PMID 21832049]; CASP1 (BIND) [PMID 8035875]; CREBBP (BioGRID) [PMID 28680062]; HSPA5 (BioGRID) [PMID 33961781]; HSPA9 (BioGRID) [PMID 33961781]; KISS1R (BioGRID/HPRD) [PMID 11457843]; KLHL15 (BioGRID) [PMID 33961781]; KLHL22 (BioGRID) [PMID 33961781]; KLHL26 (BioGRID) [PMID 33961781]; KLHL9 (BioGRID) [PMID 33961781]; MMP14 (HPRD) [PMID 12879005]; MMP16 (HPRD) [PMID 12879005]; MMP2 (HPRD) [PMID 12879005]; MMP24 (HPRD) [PMID 12879005]; MMP9 (HPRD) [PMID 12879005]; UBQLN2 (IntAct/BioGRID) [PMID 32296183]; VARS2 (BioGRID) [PMID 33961781].